flt3
Homo sapiens, Harmonizome dataset GeneRIF Biological Term Annotations

fms-related tyrosine kinase 3. This gene encodes a class III receptor tyrosine kinase that regulates hematopoiesis. This receptor is activated by binding of the fms-related tyrosine kinase 3 ligand to the extracellular domain, which induces homodimer formation in the plasma membrane leading to autophosphorylation of the receptor. The activated receptor kinase subsequently phosphorylates and activates multiple cytoplasmic effector molecules in pathways involved in apoptosis, proliferation, and differentiation of hematopoietic cells in bone marrow. Mutations that result in the constitutive activation of this receptor result in acute myeloid leukemia and acute lymphoblastic leukemia. [provided by RefSeq, Jan 2015] (NCBI Entrez Gene Database, 2322)

Set type: biological term
Association: gene-biological term associations from literature-supported statements describing functions of genes
Measurement: association by literature curation

Genes (78):
CYBA, BIRC5, NRAS, ENPP2, IDH1, NOTCH2, ASXL1, IRX2, PIM1, STAT5A, MUC1, AKT1, PTPRJ, STAT5B, IL1R2, PIK3CA, MYB, ITGB1, NCOR1, VEGFA, KMT2A, ROCK1, FIZ1, CEBPA, EGR1,
HOXA10, MCL1, IL2RA, MDM2, TACC2, SRC, NEIL3, NFKB1, CSF1, ALOX5, CBL, IL3, ITGAM, DLX1, DNMT3A, FLT3LG, IL3RA, PTGER3, PDGFRA, IL10, HOXC13, WT1, ITGA4, PML, GRB10,
CTNNB1, FOXO3, JAK3, PDCD1, CSF3, MIR155, RUNX1, KIT, IDH2, SOCS6, PTGER1, IL18, EGFR, PTK2B, STAT3, JAK2, FLT3, ABCB1, PDGFRB, HOXD13, SOCS2, ETV6, MAPK1, NPM1, DLX2,
CBFB, NUP98, SLA
